Organism: Mus musculus
Source: miEAA, miRPathDB GO Biological process mature

microRNAs (2):
mmu-miR-142a-5p, mmu-miR-501-5p

microRNA set: endothelial cell migration
